Asxl2
Mus musculus, miEAA, miRTarBase mature

microRNAs (45):
mmu-miR-466d-5p, mmu-miR-5125, mmu-miR-3064-5p, mmu-miR-883a-5p, mmu-miR-3085-3p, mmu-miR-669d-5p, mmu-miR-291a-5p, mmu-miR-568, mmu-miR-99b-5p, mmu-miR-466k, mmu-miR-674-5p, mmu-miR-760-3p, mmu-miR-466i-5p, mmu-miR-324-3p, mmu-miR-466n-5p, mmu-miR-105, mmu-miR-99a-5p, mmu-miR-129-5p, mmu-miR-150-5p, mmu-miR-3087-3p, mmu-miR-302b-3p, mmu-miR-302d-3p, mmu-miR-490-3p, mmu-miR-5127, mmu-miR-703,
mmu-miR-295-3p, mmu-miR-149-5p, mmu-miR-362-3p, mmu-miR-3473c, mmu-miR-3473d, mmu-miR-33-5p, mmu-miR-412-3p, mmu-miR-302a-3p, mmu-miR-1983, mmu-miR-100-5p, mmu-miR-294-3p, mmu-miR-3098-5p, mmu-miR-3110-5p, mmu-miR-466l-5p, mmu-miR-3470b, mmu-miR-1896, mmu-miR-291a-3p, mmu-miR-291b-5p, mmu-miR-541-5p, mmu-miR-329-3p
